mitochondrion (part 1 of 4)
Arabidopsis thaliana, Gene Ontology annotations

A semiautonomous, self replicating organelle that occurs in varying numbers, shapes, and sizes in the cytoplasm of virtually all eukaryotic cells. It is notably the site of tissue respiration.

Identifier: GO:0005739
Synonyms: mitochondria
Parent terms: is a intracellular membrane-bounded organelle; part of cytoplasm
Child terms with annotated genes: mitochondrial envelope (438); mitochondrial matrix (160); mitochondrial protein-containing complex (109)
Aspect: cellular component
Evidence codes: EXP inferred from experiment; HDA high-throughput direct assay; IBA biological aspect of ancestor; IDA direct assay; IEA electronic annotation; IMP mutant phenotype; IPI physical interaction; ISM sequence model; ISS sequence or structural similarity; NAS non-traceable author statement; TAS traceable author statement

Genes annotated directly (1275):
- AT1G15480 (Tetratricopeptide repeat (TPR)-like superfamily protein): is active in, IBA | located in, IDA PMID:31219634; IEA; ISM
- HEMB1: located in, HDA PMID:28887381
- AT2G07734: located in, HDA PMID:15276431; IEA; ISM
- AVP1 (Inorganic H pyrophosphatase family protein): located in, HDA PMID:14671022
- PKP-BETA1: located in, IDA PMID:12953116; IEA
- AT2G07725: located in, NAS PMID:36423343; IEA
- GAD4: located in, HDA PMID:28887381
- AT1G67620: is active in, IBA | located in, HDA PMID:21908688; IEA
- EMB2217: located in, HDA PMID:21908688; HDA PMID:28887381; IEA; ISM
- AT4G15640: located in, HDA PMID:14671022
- AT1G80380: located in, HDA PMID:28887381
- AT2G20230: located in, HDA PMID:28887381
- IDH-V (isocitrate dehydrogenase V): is active in, IBA | located in, HDA PMID:14671022; HDA PMID:17137349; HDA PMID:22923678; HDA PMID:25293756; 1 more
- SVL2: located in, HDA PMID:28887381
- PUR4: located in, HDA PMID:17137349; IDA PMID:18441219; IEA
- VPS11: located in, HDA PMID:28887381
- AT2G07698 (ATPase, F1 complex, alpha subunit protein): located in, HDA PMID:11743115; HDA PMID:15276431; HDA PMID:18385124; HDA PMID:22923678; 2 more
- AT2G01690: located in, HDA PMID:28887381
- EMB2296: located in, HDA PMID:28887381
- AT5G55610: located in, HDA PMID:22923678
- AT1G09300: is active in, IBA | located in, EXP PMID:25732537; IDA PMID:25862457; IEA
- HKL1: located in, IDA PMID:12953116; HDA PMID:14671022; IDA PMID:18481082; IDA PMID:22366209; 3 more
- AT5G47250: located in, HDA PMID:14671022
- NOXY38: colocalizes with, IDA PMID:25165398
- EMB2369: located in, IDA PMID:16251277; ISS; IEA
- PDE329: located in, HDA PMID:14671022
- SDH4: is active in, IBA | located in, IDA PMID:12374303; ISM
- PGM2: located in, HDA PMID:28887381
- HUB1: located in, HDA PMID:14671022
- CPK29: located in, HDA PMID:28887381
- AARE: located in, IDA PMID:36650210
- AT5G09840: located in, HDA PMID:14671022
- AT5G17460: colocalizes with, IDA PMID:29949777
- atpA (ATP synthase CF1 alpha subunit): located in, HDA PMID:22923678
- AT2G46050: located in, IDA PMID:29216369; IEA; ISM
- AT4G14230: located in, HDA PMID:15276431
- NOA1: located in, IDA PMID:16272429; IDA PMID:18567826
- AT2G34050 (ATP synthase F1 complex assembly factor): is active in, IBA | located in, IDA PMID:33193469; IEA; ISM
- AGT: located in, HDA PMID:28887381
- AHG2: located in, IDA PMID:23912222
- AT2G03420: located in, HDA PMID:28887381
- PMSR4: located in, HDA PMID:22923678
- AT4G32430: located in, IDA PMID:27670716; IEA; ISM
- DSK2: located in, HDA PMID:28887381
- EMB1025: located in, IDA PMID:36922396
- GRF2: located in, HDA PMID:28887381
- AT2G20790: located in, HDA PMID:28887381
- CRK21: located in, HDA PMID:14671022
- SRX: is active in, IBA | located in, IDA PMID:21139087; IEA
- ATMAP65-6: located in, IDA PMID:15908607; IEA
- mtACP2: is active in, IBA | located in, IDA PMID:12606038; HDA PMID:14671022; IDA PMID:32094306; IDA PMID:33768254; 1 more
- AT3G44330: located in, HDA PMID:15276431
- AT1G76520: located in, HDA PMID:28887381
- AT4G29480: is active in, IBA | located in, HDA PMID:15276431; HDA PMID:22923678
- IAR4: located in, HDA PMID:11743115; HDA PMID:14671022; HDA PMID:18385124; HDA PMID:22923678
- AT4G31810: located in, HDA PMID:11743115; HDA PMID:14671022; NAS PMID:36423343; IEA; 1 more
- AT2G01440: located in, IDA PMID:26462909; IEA
- GLY3: is active in, IBA | located in, IDA PMID:22786886; HDA PMID:25293756; IDA PMID:29877633; IEA; 1 more
- LpxC3: located in, IDA PMID:21709257; IEA
- AT3G45420: located in, HDA PMID:14671022
- HSP93-III: located in, HDA PMID:14671022
- RPS9: located in, HDA PMID:28887381
- AT3G46430: is active in, IBA | located in, HDA PMID:15276431
- PREP1: is active in, IBA | located in, IDA PMID:14617063; IEA; ISM
- AT4G38070: located in, HDA PMID:14671022
- AT1G75280: located in, HDA PMID:28887381
- AT5G41350: located in, HDA PMID:14671022
- CFM3A: located in, IDA PMID:18799595; IEA
- AT1G02410: located in, IDA PMID:26734017
- PDE338: located in, HDA PMID:28887381
- AT1G78915: located in, HDA PMID:28887381
- AT3G21650: located in, IDA PMID:19672620; IEA
- AT3G62530: located in, IDA PMID:12606038; HDA PMID:14671022; HDA PMID:18385124; HDA PMID:22923678
- AT4G26860 (Putative pyridoxal phosphate-dependent enzyme, YBL036C type): located in, IDA PMID:38954500
- APX3: located in, HDA PMID:15276431
- OVA6: is active in, IBA | located in, IDA PMID:16251277; IDA PMID:16517761; IEA
- RHM1: located in, HDA PMID:28887381
- AT3G48540 (Cytidine/deoxycytidylate deaminase family protein): located in, IDA PMID:35861422
- AT1G80500 (SNARE-like superfamily protein): located in, HDA PMID:28887381
- TIM23-2: located in, HDA PMID:14671022; HDA PMID:14730085; HDA PMID:22923678; ISM
- PRXIIF: is active in, IBA | located in, HDA PMID:12492832; HDA PMID:14671022; HDA PMID:18385124; HDA PMID:22923678; 1 more
- TIM17-2: located in, HDA PMID:14730085; HDA PMID:15276431; HDA PMID:22923678
- MEE4: located in, HDA PMID:14671022; HDA PMID:22923678; IEA
- AT3G09060: located in, IDA PMID:37293952
- MEE67: is active in, IDA PMID:37105529
- MT-CYB: located in, HDA PMID:14671022; HDA PMID:15276431; HDA PMID:28887381; IEA; 2 more
- TRX3: located in, HDA PMID:15276431
- CBSX3 (Cystathionine beta-synthase (CBS) family protein): located in, HDA PMID:11743115; HDA PMID:14671022; HDA PMID:18385124; HDA PMID:22923678; 1 more
- ARAC5: located in, HDA PMID:28887381
- AT1G36320: located in, IDA PMID:35222475
- AT2G46320 (Mitochondrial substrate carrier family protein): is active in, IBA | located in, IDA PMID:34434202; ISM
- AT1G73660: located in, HDA PMID:28887381
- AT2G04390: located in, HDA PMID:28887381
- AT1G61990: located in, HDA PMID:21908688
- STL2P: located in, HDA PMID:28887381
- AT1G72730: located in, HDA PMID:28887381
- ACO2: is active in, IBA | located in, HDA PMID:11743115; HDA PMID:14671022; HDA PMID:18385124; HDA PMID:22923678; 1 more
- SOT16: located in, HDA PMID:28887381
- Erv1: is active in, IBA | located in, IDA PMID:14996837; IEA; ISM
- GR: located in, IDA PMID:12954611; HDA PMID:17137349
- EMB2745: located in, HDA PMID:21908688
- MORF4: is active in, IBA | located in, EXP PMID:25583991; IEA
- AT3G10860: located in, HDA PMID:14671022; ISM
- DELTA-OAT: is active in, IBA | located in, IDA PMID:18419821
- AT2G47690: located in, IDA PMID:12837548; HDA PMID:14671022; IEA
- OTP87 (pentatricopeptide (PPR) repeat-containing protein): is active in, IBA | located in, IDA PMID:21504904; IEA
- AT2G40240 (Tetratricopeptide repeat (TPR)-like superfamily protein): located in, HDA PMID:21908688; IEA; ISM
- TOM6: located in, HDA PMID:14730085; ISM
- AT2G05310: located in, HDA PMID:28887381
- AT2G07696: located in, NAS PMID:36423343; IEA
- IPP2: located in, IDA PMID:18319397; HDA PMID:22923678
- AT1G77940: located in, HDA PMID:28887381
- KCS6: located in, HDA PMID:28887381
- ERD5: is active in, IBA | located in, IDA PMID:8776899; IEA; ISM
- TAPX: located in, HDA PMID:28887381
- AT2G45320: is active in, IDA PMID:37676421; IBA | located in, ISM
- emb1473: located in, HDA PMID:28887381
- AT4G02930 (GTP binding Elongation factor Tu family protein): is active in, IBA | located in, HDA PMID:11743115; HDA PMID:14671022; HDA PMID:17137349; HDA PMID:22923678; 1 more
- AT4G14695: is active in, IBA | located in, HDA PMID:14671022
- AT2G31490: located in, IDA PMID:12837548; ISM
- DHAR1: located in, IDA PMID:12954611; IEA
- AT4G27585: located in, HDA PMID:11743115; HDA PMID:14671022; HDA PMID:18385124; HDA PMID:22923678; 2 more
- AT4G20760: located in, IDA PMID:29877633
- ADF3 (actin depolymerizing factor 3): located in, HDA PMID:12492832; HDA PMID:14671022
- NUDX15: is active in, IBA | located in, IDA PMID:18815383; IDA PMID:22232253; IEA
- AT1G78910: is active in, IBA | located in, IDA PMID:35560171; IEA
- AT3G15640: located in, IDA PMID:12606038; HDA PMID:22923678; ISM
- AT5G38710: is active in, IBA | located in, IDA PMID:20403182; IEA; ISM
- AT5G54550: located in, IDA PMID:30938771; ISM
- AT1G79870 (D-isomer specific 2-hydroxyacid dehydrogenase family protein): located in, HDA PMID:28887381
- NADP-ME1: located in, HDA PMID:28887381
- AT5G15700: located in, TAS PMID:18567673; IEA
- CLPB4: located in, IDA PMID:17144892; IEA
- GAMMA CA2: located in, HDA PMID:11743115; IDA PMID:12837548; HDA PMID:14671022; HDA PMID:15276431; 2 more
- AT1G79210: located in, HDA PMID:28887381
- AT5G61880: located in, IDA PMID:36438081; IEA; ISM
- RPS2: located in, NAS PMID:36423343; IEA
- AT3G52050 (5'-3' exonuclease family protein): located in, IDA PMID:40324391
- COX3: is active in, IBA | located in, IDA PMID:36306001; ISM
- RBCS1A: located in, HDA PMID:28887381
- SLG1: is active in, IBA | located in, IDA PMID:22248025; ISM
- PNM1: is active in, IBA | located in, IDA PMID:21297037; HDA PMID:21908688; ISM
- CLASP: located in, HDA PMID:28887381
- AT2G20280: located in, HDA PMID:28887381
- AT2G07675: located in, NAS PMID:36423343; IEA
- PBC2: located in, HDA PMID:28887381
- VHA-A2: located in, HDA PMID:14671022; HDA PMID:28887381
- AT1G51980: located in, HDA PMID:11743115; HDA PMID:14671022; HDA PMID:14730085; HDA PMID:15276431; 3 more
- AT2G39725: located in, IDA PMID:35080330; IEA; ISM
- AT2G17360: located in, HDA PMID:28887381
- AT3G56430: located in, HDA PMID:14671022; IDA PMID:24653731
- ND5: located in, HDA PMID:14671022; TAS PMID:1915303; ISM
- AT3G21390: is active in, IBA | located in, IDA PMID:22426856; ISM
- BGLU36: located in, HDA PMID:25293756
- ABCB26: located in, HDA PMID:28887381
- TOM5 (mitochondrial import receptor subunit TOM5-like protein): located in, HDA PMID:22923678
- AKR2B: located in, HDA PMID:28887381
- AT1G67930: located in, HDA PMID:28887381
- PPR336: located in, HDA PMID:14671022; ISM
- SRO5: located in, IDA PMID:16377568
- AT5G11480: located in, IDA PMID:25566271
- BGLU21: located in, HDA PMID:28887381
- AT3G16700: is active in, IBA | located in, IDA PMID:20018591; IEA
- ISU3: located in, IDA PMID:15792798
- AT1G69340: located in, HDA PMID:28887381
- AT5G09570: is active in, IBA | located in, IDA PMID:26829715
- AT1G72270: located in, HDA PMID:14671022
- GPP1: located in, IDA PMID:27490826; IEA
- AT5G08300: is active in, IBA | located in, IDA PMID:11743114; HDA PMID:11743115; HDA PMID:12492832; IDA PMID:12606038; 5 more
- MST1 (mercaptopyruvate sulfurtransferase 1): is active in, IBA | located in, IDA PMID:10734224; IDA PMID:10951223; HDA PMID:11743115; HDA PMID:14671022; 4 more
- LIG1: located in, IDA PMID:16790030; IEA
- HSI2: located in, HDA PMID:14671022
- AT3G52730: located in, HDA PMID:14671022; HDA PMID:22923678; ISM
- RPS17: located in, HDA PMID:28887381
- AT1G53530: located in, IDA PMID:28936218; IEA; ISM
- FBA6: located in, IDA PMID:12953116; IEA
- APC3: is active in, IBA | located in, IDA PMID:22062157
- PEX14 (peroxin 14): located in, HDA PMID:22923678
- AT1G22520: is active in, IBA | located in, HDA PMID:14671022
- nad7: located in, HDA PMID:14671022; HDA PMID:15276431; HDA PMID:22923678; IEA; 1 more
- MGT5: located in, IDA PMID:19825572; ISM
- EMB2744: located in, IDA PMID:39301683; ISM
- AT2G07360: located in, HDA PMID:28887381
- AT3G13160 (Tetratricopeptide repeat (TPR)-like superfamily protein): located in, HDA PMID:14671022; HDA PMID:22923678; IEA; ISM
- NUA: located in, HDA PMID:28887381
- AT2G20450: located in, HDA PMID:28887381
- AT5G47690: located in, HDA PMID:14671022
- ROC3: located in, HDA PMID:28887381
- LpxA: is active in, IBA | located in, IDA PMID:21709257; HDA PMID:21908688; IEA
- CYP71B6: located in, HDA PMID:15276431
- BCS1: located in, HDA PMID:14671022; HDA PMID:15276431; HDA PMID:22923678
- AT5G09300: located in, HDA PMID:14671022; IDA PMID:14764908; ISM
- AT1G77750: is active in, IBA | located in, IDA PMID:11971146; IEA; ISM
- MGP1: is active in, IBA | located in, HDA PMID:11743115; HDA PMID:12492832; IDA PMID:12681508; HDA PMID:14671022; 4 more
- AT5G49555: located in, HDA PMID:14671022
- NDT1: located in, IDA PMID:19745225; ISM
- AT5G67490: located in, IDA PMID:29930107
- DPD1: located in, IDA PMID:21521697; IEA
- AT3G16010: colocalizes with, IDA PMID:30053059; IBA | located in, IEA
- CPN60A: located in, HDA PMID:11743115; HDA PMID:14671022; HDA PMID:18385124
- AT1G71850: located in, HDA PMID:21908688
- RUG3: is active in, IBA | located in, IDA PMID:21623974; IDA PMID:28262819; IEA
- AR192: located in, IDA PMID:22128139; HDA PMID:22923678; HDA PMID:25293756
- FTSH12: located in, HDA PMID:28887381
- PIP: located in, HDA PMID:28887381
- LON1: located in, HDA PMID:14671022; HDA PMID:17137349; IDA PMID:17478548; HDA PMID:22923678; 3 more
- AT2G17695: located in, HDA PMID:28887381
- PGP1: located in, IDA PMID:12609031
- atp1: located in, EXP PMID:11743114; HDA PMID:11743115; HDA PMID:12492832; HDA PMID:14671022; 2 more
- RBL12: located in, IDA PMID:18543065
- AT3G22670: located in, IDA PMID:35269810; IEA
- RPL3P: located in, HDA PMID:14671022; NAS PMID:36423343; IEA
- AATP1: located in, IDA PMID:21359673
- LpxC4: is active in, IBA | located in, IDA PMID:21709257; IEA
- AT5G06580: is active in, IBA | located in, IDA PMID:14966218; HDA PMID:17137349; IDA PMID:19586914; IEA
- AT1G73710: located in, IDA PMID:37936326
- AT2G07687: is active in, IBA | located in, IDA PMID:36306001; ISM
- GAMMA CA1: located in, IDA PMID:15821992
- rps15ae: located in, IDA PMID:11971146; NAS PMID:36423343; IEA
- XTH4: located in, HDA PMID:28887381
- AT5G63100: located in, HDA PMID:25293756
- IDH-VI: is active in, IBA | located in, HDA PMID:14671022; IEA
- DRP3A: is active in, IBA | located in, EXP PMID:14988495; IDA PMID:19144001; IEA
- AT1G19140: located in, HDA PMID:14671022; IDA PMID:37512520; IEA; ISM
- SDH2-1: is active in, IBA | located in, IDA PMID:11442063; HDA PMID:14671022; HDA PMID:15276431; HDA PMID:22923678; 2 more
- ANNAT1: located in, HDA PMID:17137349
- MEF29: located in, IDA PMID:22319053; ISM
- BGLU22: located in, HDA PMID:28887381
- CAT3: located in, HDA PMID:14671022; ISM
- TIP5;1: located in, IDA PMID:21143683
- AT3G12260: located in, HDA PMID:11743115; IDA PMID:12837548; HDA PMID:14671022; HDA PMID:22923678; 1 more
- PRR7: located in, HDA PMID:14671022
- AT3G11470 (4'-phosphopantetheinyl transferase superfamily): located in, IDA PMID:26402847
- ADNT1: is active in, IBA | located in, HDA PMID:14671022; HDA PMID:22923678; ISM
- TIL: located in, HDA PMID:15276431
- AT1G72910: located in, HDA PMID:28887381
- AT5G20080: is active in, IBA | located in, HDA PMID:14671022; IEA; ISM
- AXR4: located in, HDA PMID:15276431
- AT4G07670: located in, HDA PMID:14671022
- AT4G26910: is active in, IBA | located in, HDA PMID:14671022; HDA PMID:15276431; HDA PMID:18385124; HDA PMID:22923678; 2 more
- GDH1: is active in, IBA | located in, IDA PMID:11743114; HDA PMID:11743115; HDA PMID:14671022; HDA PMID:17137349; 2 more
- THY-2: is active in, IBA | located in, IDA PMID:29876984
- NDB4 (NAD(P)H dehydrogenase B4): is active in, IBA | located in, IDA PMID:12972666; HDA PMID:14671022; HDA PMID:15276431; HDA PMID:22923678; 1 more
- AT3G52530: located in, HDA PMID:14671022
- NAD9: located in, HDA PMID:14671022; HDA PMID:22923678
- AT2G01630: located in, HDA PMID:28887381
- AT3G49645: is active in, IDA PMID:40775240 | located in, ISM
- AT4G25280: located in, IDA PMID:38865437
- NFD4: located in, ISM PMID:16698901
- AT1G74470: located in, HDA PMID:28887381
- AT3G19440: is active in, IBA | located in, HDA PMID:21908688; IEA; ISM
- AT1G55550: located in, HDA PMID:14671022
- mtACP3 (mitochondrial acyl carrier protein 3): is active in, IBA | located in, IDA PMID:32094306; IEA
- ENT1 (equilibrative nucleotide transporter 1): located in, HDA PMID:28887381
- PMD1: located in, HDA PMID:14671022; IDA PMID:22147290; HDA PMID:22923678
- HLL: located in, IDA PMID:11752383; IEA
- NG1: located in, IDA PMID:21889052; ISM
- TOM22-V: located in, HDA PMID:14730085; HDA PMID:22923678
- AT2G07749: located in, IDA PMID:41009599; ISM
- PHT3;1: located in, HDA PMID:14671022; HDA PMID:15276431; HDA PMID:22923678
- PUX2 (plant UBX domain-containing protein 2): located in, HDA PMID:28887381
- AT5G25500: is active in, IDA PMID:39092566 | located in, ISM
- AT5G19760: located in, HDA PMID:14671022; HDA PMID:15276431; HDA PMID:22923678; ISM
- SHM2: is active in, IBA | located in, HDA PMID:14671022; HDA PMID:22923678; IEA
- AT3G58610 (ketol-acid reductoisomerase): located in, HDA PMID:14671022
- MDAR6: is active in, IBA | located in, EXP PMID:12154132; IDA PMID:12954611; HDA PMID:14671022; HDA PMID:17137349; 2 more
- AT2G14285: located in, HDA PMID:28887381
- MLP28: located in, HDA PMID:28887381
- AT5G56670: located in, HDA PMID:28887381
- AT2G35790: located in, HDA PMID:22923678; ISM
- BCE2: is active in, IBA | located in, TAS PMID:10933498; HDA PMID:14671022; IDA PMID:14764908
- WTF9: is active in, IBA | located in, HDA PMID:21908688; IDA PMID:22060106; IEA
- AT3G58140 (phenylalanyl-tRNA synthetase class IIc family protein): is active in, IBA | located in, IDA PMID:16251277
- DIM1B: is active in, IBA | located in, IDA PMID:19929881; IEA
- ERDL6: located in, HDA PMID:28887381
- AT5G56940: located in, IDA PMID:18453549; NAS PMID:36423343; IEA; ISM
- AT1G73110: located in, HDA PMID:28887381
- UBC35: located in, HDA PMID:28887381
- AT2G18110: located in, HDA PMID:28887381
- CSY5: located in, HDA PMID:14671022; ISM
- NCLPP7: located in, EXP PMID:11352464; HDA PMID:11743115; EXP PMID:14593120; HDA PMID:14671022; 2 more
- ERS: is active in, IBA | located in, IDA PMID:16107332; IDA PMID:16251277; EXP PMID:17433818; IEA
- BCA6: located in, IDA PMID:17407539; IEA
- POLA2: located in, HDA PMID:14671022
- COX6B: is active in, IBA | located in, HDA PMID:22923678; IEA; ISS PMID:11250078
- OVA2: is active in, IBA | located in, EXP PMID:16251277; IEA
- XYL1: located in, HDA PMID:28887381
- AT2G07732: located in, HDA PMID:28887381
- DHAR2: located in, HDA PMID:28887381
- TRZ3: is active in, IBA | located in, EXP PMID:19411372; IEA
- AT3G51010: located in, HDA PMID:22923678
- GPX6: located in, TAS PMID:14617062; HDA PMID:15276431; IDA PMID:28102911; IEA; 1 more
- AT1G08220: located in, HDA PMID:21908688; ISM
- AT2G21250: located in, HDA PMID:28887381
- AT3G11070 (Outer membrane OMP85 family protein): located in, HDA PMID:22923678
- AT1G32580 (plastid developmental protein DAG): is active in, IBA | located in, IDA PMID:11743114; HDA PMID:14671022; EXP PMID:25583991; IEA
- NDC1: located in, IDA PMID:12972666; IDA PMID:18703057; EXP PMID:21844348; EXP PMID:23841539; 2 more
- AT3G11460: located in, IDA PMID:15269332; IEA; ISM
- AT5G55070: is active in, IBA | located in, HDA PMID:12492832; HDA PMID:14671022; IDA PMID:14764908; HDA PMID:15276431; 4 more
- MFDX2: is active in, IBA | located in, HDA PMID:25293756; ISS; IEA; ISM
- AT4G26410 (chromosome-associated kinesin): located in, HDA PMID:22923678
- AT1G71500: located in, HDA PMID:28887381
- GYRA: located in, HDA PMID:14671022; IEA
- UNG: is active in, IDA PMID:37278489 | located in, IDA PMID:19625491; IEA
- EDA9: located in, HDA PMID:14671022; HDA PMID:17137349
- AT5G48970: is active in, IBA | located in, IDA PMID:22426856; ISM
- AT3G61080: located in, TAS PMID:15705060
- KP1: located in, IDA PMID:21406623; IEA
- AT5G18800: located in, HDA PMID:22923678; IEA
- PEN3: located in, HDA PMID:15276431; ISM
- COX15: located in, HDA PMID:22923678; ISM
- AT5G53540: located in, IDA PMID:27583367
- DECOY: located in, HDA PMID:21908688; IEA; ISM
- HSP60-3A: colocalizes with, IDA PMID:30289547 | located in, HDA PMID:14671022; HDA PMID:15276431; HDA PMID:18385124; HDA PMID:22923678; 1 more
- AT1G75600: located in, HDA PMID:28887381
- FBP7: located in, IDA PMID:17240087; IEA
- AT1G12620: located in, IDA PMID:33909186; ISM
- AT1G01170 (ozone-responsive stress-like protein (DUF1138)): located in, HDA PMID:15276431
- AT1G47640: located in, HDA PMID:15276431
- AT3G12650: located in, HDA PMID:15276431; ISM
- VPS45: located in, HDA PMID:28887381
- mMDH2: is active in, IBA | located in, HDA PMID:14671022
- AT2G25570: located in, IDA PMID:32051250
- AT3G49080: located in, IDA PMID:29312411; IEA; ISM
- CCMH: is active in, IBA | located in, HDA PMID:14671022; ISM
- DI21: is active in, IBA | located in, HDA PMID:25005920; IEA
- SUS2: located in, HDA PMID:28887381
- AT4G20150: located in, IDA PMID:12837548
- WIN1: located in, HDA PMID:28887381; IEA
- AT1G74270: located in, HDA PMID:28887381
- ATP4: located in, HDA PMID:14671022; HDA PMID:15276431; HDA PMID:22923678; ISM
- DRP3B: is active in, IBA | located in, EXP PMID:14988495; IDA PMID:18785999; IDA PMID:19144001; IEA
- TO1: located in, HDA PMID:22923678
- AT1G79620: located in, HDA PMID:28887381
- AT2G05920: located in, HDA PMID:28887381
- PAC1: located in, HDA PMID:25293756; ISM
- RPS19: located in, NAS PMID:36423343; IEA
- GLR3.5 (glutamate receptor 3.5): located in, IDA PMID:25367859
- AOX1A: is active in, IBA | located in, HDA PMID:14671022; HDA PMID:15276431; IDA PMID:15642340; HDA PMID:22923678; 2 more
- ARFA1D: located in, HDA PMID:28887381
- APX5: located in, IDA PMID:29877633
- AT1G67700: located in, HDA PMID:28887381
- AT5G02050: located in, HDA PMID:22923678; ISM
- CYP77A6: located in, IDA PMID:11743114
- AT2G19530: located in, IDA PMID:42018423
- AT2G02050: located in, IDA PMID:12837548; HDA PMID:14671022; HDA PMID:15276431; HDA PMID:22923678; 2 more
- AT5G47435: is active in, IBA | located in, IDA PMID:18628352; IEA
- CPN20: is active in, IBA | located in, HDA PMID:18385124
- AOS (allene oxide synthase): located in, HDA PMID:14671022
- AT4G12240: located in, HDA PMID:14671022
- AT1G79990: located in, HDA PMID:28887381
- NUDX13: located in, IDA PMID:17824959; IEA
- MIRO2: located in, IDA PMID:18344283; IEA; ISM
- AT1G16700: located in, HDA PMID:11743115; IDA PMID:12606038; HDA PMID:14671022; IEA; 1 more
- MPPalpha: located in, HDA PMID:14671022; HDA PMID:14730085; HDA PMID:15276431; IDA PMID:22131051; 2 more
- GPAT1: located in, IDA PMID:12897259; IEA; ISM
- AT1G76010: located in, HDA PMID:28887381
- AT2G10940: located in, HDA PMID:28887381
- AT4G12130: located in, EXP PMID:21984653; IEA; ISM
- AT1G28395: located in, HDA PMID:21908688
- AT5G04050: is active in, IBA | located in, IDA PMID:19946041; IDA PMID:33683754; IEA; ISM
- NDA2: is active in, IBA | located in, IDA PMID:12972666; IDA PMID:18703057; HDA PMID:22923678; ISM
- DLAH: located in, IDA PMID:21856645
- GRX4: located in, IDA PMID:12606038; IDA PMID:12954611; HDA PMID:22923678; IDA PMID:26483494; 2 more
- AT4G11120: is active in, IBA | located in, HDA PMID:11743115; HDA PMID:14671022; IEA
- OVA5: is active in, IBA | located in, IDA PMID:16251277; IEA
- AT5G46160: located in, IDA PMID:11752383; IEA
- AT2G20360: is active in, IBA | located in, IDA PMID:12837548; HDA PMID:14671022; HDA PMID:15276431; HDA PMID:22923678; 3 more
- CNX1: located in, HDA PMID:14671022; HDA PMID:15276431
- COX19-1: located in, IDA PMID:30778722
- CAB3: located in, HDA PMID:15276431
- AT2G19750: located in, HDA PMID:28887381
- SDH2-3: is active in, IBA | located in, IDA PMID:11442063; IEA; ISM
- AT2G02510: located in, HDA PMID:15276431; HDA PMID:28887381; IEA
- MCCA: is active in, IBA | located in, IDA PMID:12068107; HDA PMID:18385124; ISM
- LpxB: is active in, IBA | located in, IDA PMID:21709257; IMP PMID:21709257; IEA
- HXK2: located in, IDA PMID:12953116; HDA PMID:14671022; TAS PMID:16920781; IDA PMID:18481082; 4 more
- FSD1 (Fe superoxide dismutase 1): located in, HDA PMID:12492832; HDA PMID:15276431; ISM
- GAPC2: located in, HDA PMID:12492832; IDA PMID:12953116; HDA PMID:14671022
- LPA3: located in, HDA PMID:28887381
- OCT5: located in, HDA PMID:28887381
- AT1G09130: located in, HDA PMID:14671022
- AT4G29390: located in, HDA PMID:28887381
- AT5G13440: located in, IDA PMID:12606038; HDA PMID:14671022; HDA PMID:15276431; ISM
- AT2G21385: located in, IDA PMID:26979383; HDA PMID:28887381
- RPT2b: located in, HDA PMID:28887381
- ATP6-1: located in, TAS PMID:9039497; ISM
- HIR2: located in, HDA PMID:15276431
- NOP10: located in, HDA PMID:28887381
- ADK1: is active in, IBA | located in, HDA PMID:11743115; HDA PMID:14671022; HDA PMID:15276431; HDA PMID:22923678
- ATX1: located in, HDA PMID:28887381
- AT4G02820: is active in, IDA PMID:35262740; IBA | located in, HDA PMID:21908688; IEA; ISM
- AT5G32470: located in, EXP PMID:27677881; IDA PMID:28346710; IEA
- AT5G60335: is active in, IBA | located in, IDA PMID:28202596; IEA
- AT4G27680: located in, IDA PMID:38891278
- MIA40: located in, IDA PMID:20829360
- AT5G60730: located in, HDA PMID:21908688
- AT2G19730: located in, HDA PMID:28887381
- AT1G29810: is active in, IBA | located in, IDA PMID:18245455; IEA
- AT1G66530 (Arginyl-tRNA synthetase, class Ic): located in, HDA PMID:28887381; IEA
- GRP-3: located in, HDA PMID:28887381
- AT1G78850: located in, HDA PMID:28887381
- HDA14: located in, IDA PMID:29061669; IEA
- AT4G36680: located in, HDA PMID:14671022; IEA; ISM
- LpxC5: is active in, IBA | located in, IDA PMID:21709257; IEA
- AT2G15630: located in, HDA PMID:21908688; IEA; ISM
- atp9: located in, HDA PMID:15276431; HDA PMID:18385124; ISM
- SDH1-1: is active in, IBA | located in, HDA PMID:11743115; IDA PMID:12374303; HDA PMID:14671022; HDA PMID:15276431; 3 more
- CAT2: located in, HDA PMID:14671022
- AT1G64210: located in, HDA PMID:14671022
- BIO1: is active in, IBA | located in, IDA PMID:22547782
- REME1: is active in, IBA | located in, IDA PMID:20974892; IEA; ISM
- CRT1a: located in, HDA PMID:12492832; HDA PMID:14671022
- ATWHY2: is active in, IBA | located in, IDA PMID:15967440; IDA PMID:32490348; IEA
- VSR3: located in, HDA PMID:28887381
- cpHsc70-1: located in, HDA PMID:17137349; HDA PMID:18385124
- FVE: located in, HDA PMID:28887381
- NDPK3: is active in, IBA | located in, IDA PMID:11743114; HDA PMID:12492832; HDA PMID:14671022; HDA PMID:18385124; 1 more
- E1 ALPHA: located in, HDA PMID:11743115; HDA PMID:14671022; HDA PMID:18385124
- NTRA: is active in, IBA | located in, HDA PMID:28887381
- MOT2 (sulfate transmembrane transporter): located in, HDA PMID:28887381
- AT1G55040: located in, IDA PMID:27109472
- Cpn60beta3: located in, HDA PMID:14671022
- MOD1: located in, HDA PMID:28887381; IDA PMID:32245791
- AT2G21390: located in, HDA PMID:28887381
- FIS1B: located in, IDA PMID:18785999; IEA
- AT1G78060: located in, HDA PMID:28887381
- CaS: located in, HDA PMID:14671022
- HSP60-2: colocalizes with, IDA PMID:30289547 | located in, HDA PMID:11743115; HDA PMID:14671022; HDA PMID:15276431; HDA PMID:17137349; 3 more
- AT3G22450: located in, IDA PMID:33168708; IEA; ISM
- OPR2: located in, HDA PMID:28887381
- PEX11E: located in, HDA PMID:15276431; ISM
- AT3G21400: located in, HDA PMID:22923678
- At2g07697: located in, ISM; IEA
- AT4G21105: located in, HDA PMID:14671022; ISM
- PHB4: is active in, IBA | located in, HDA PMID:11743115; HDA PMID:14671022; HDA PMID:15276431; IDA PMID:17883375; 2 more
- KING1: located in, EXP PMID:30511331; IEA
- MPPBETA: located in, HDA PMID:11743115; HDA PMID:14671022; HDA PMID:14730085; HDA PMID:15276431; 3 more
- AT1G56190: located in, HDA PMID:14671022
- PRF1: located in, HDA PMID:28887381
- GAMMA CAL1: located in, IDA PMID:11743114; IDA PMID:12837548; HDA PMID:14671022; HDA PMID:22923678
- NIR1: located in, HDA PMID:14671022; HDA PMID:28887381
- AT1G75290: located in, HDA PMID:28887381
- AT2G45250: located in, HDA PMID:14671022
- AT5G13610: located in, HDA PMID:14671022; IDA PMID:26163700; IEA
- LURP1: located in, HDA PMID:28887381
- RAD52-1: is active in, IBA | located in, IDA PMID:22202891; IDA PMID:22762281; EXP PMID:26048959; HDA PMID:28887381; 2 more
- VDAC4 (voltage dependent anion channel 4): located in, HDA PMID:14671022; HDA PMID:15276431; IDA PMID:21705391; HDA PMID:22923678; 2 more
- AT3G03420: located in, IDA PMID:28936218; ISM
- TOM40: located in, HDA PMID:11743115; HDA PMID:14671022; HDA PMID:14730085; HDA PMID:15276431; 3 more
- GGPS6 (geranylgeranyl pyrophosphate synthase 6): located in, IDA PMID:10759500; IDA PMID:23729351; EXP PMID:9349257; IEA
- PR5: located in, HDA PMID:28887381
- SCO1: located in, HDA PMID:17137349
- BAT1: located in, IDA PMID:21501262
- SAL1: colocalizes with, IDA PMID:28323614 | is active in, IDA PMID:35127814
- SDH6: located in, HDA PMID:14671022; HDA PMID:15276431; HDA PMID:18385124; HDA PMID:22923678
- AT4G17740 (Peptidase S41 family protein): located in, HDA PMID:14671022
- AT5G52840: located in, HDA PMID:11743115; IDA PMID:12837548; HDA PMID:14671022; HDA PMID:22923678; 2 more
- AT3G27240 (Cytochrome C1 family): is active in, IBA | located in, HDA PMID:14671022; HDA PMID:15276431; HDA PMID:22923678; ISM
- ftsh3: located in, IDA PMID:14630971; HDA PMID:14671022; HDA PMID:22923678; IEA; 1 more
- KCR1: located in, HDA PMID:28887381
- ABO5: located in, IDA PMID:20561255; IEA; ISM
- TRM8: located in, HDA PMID:14671022
- SOX: is active in, IBA | located in, HDA PMID:14671022; ISM
- ZAP1 (zinc-dependent activator protein-1): located in, HDA PMID:28887381
- PPOX: is active in, IBA | located in, IDA PMID:24599492
- AT1G48200: located in, HDA PMID:22923678
- AT4G16800 (ATP-dependent caseinolytic (Clp) protease/crotonase family protein): is active in, IBA | located in, IDA PMID:29742810; IEA; ISM
- AT5G42150: is active in, IBA | located in, HDA PMID:14671022
- CPSUFE: located in, IDA PMID:16437155; IEA
- mtLPD1: is active in, IBA | located in, HDA PMID:11743115; HDA PMID:14671022; HDA PMID:17137349; HDA PMID:18385124; 3 more
- AT4G00530: located in, HDA PMID:15276431
- PHB1: is active in, IBA | located in, HDA PMID:11743115; HDA PMID:14671022; HDA PMID:15276431; IDA PMID:17883375; 2 more
- AT2G01410: located in, HDA PMID:28887381
- PUB43: located in, HDA PMID:28887381
- AT1G78860: located in, HDA PMID:28887381
- Hsp89.1: located in, HDA PMID:11743115; HDA PMID:14671022; HDA PMID:17137349; IDA PMID:18368500; 1 more
- NdhO (NAD(P)H:plastoquinone dehydrogenase complex subunit O): located in, HDA PMID:28887381
- DGS1 (dgd1 suppressor 1): located in, HDA PMID:14671022; HDA PMID:22923678
- cox2: located in, HDA PMID:14671022; HDA PMID:22923678
- AT3G13930: is active in, IBA | located in, HDA PMID:14671022; IDA PMID:14764908; HDA PMID:15276431; HDA PMID:22923678; 2 more
- GS1: located in, HDA PMID:14671022
